Organism: Caenorhabditis elegans
Source: Gene Ontology annotations
Aspect: molecular function
Evidence codes: IEA electronic annotation

Genes annotated directly (2):
- bcat-1 (Branched-chain-amino-acid aminotransferase, cytosolic): enables, IEA
- Y44A6D.5 (Branched-chain-amino-acid aminotransferase): enables, IEA

GO term: branched-chain-amino-acid:2-oxoglutarate transaminase activity
Catalysis of the reaction: a branched-chain amino acid (L-leucine, L-isoleucine and L-valine) + 2-oxoglutarate = L-glutamate + a 2-oxocarboxylate derived from the branched-chain amino acid.
Identifier: GO:0004084
Synonyms: branched-chain amino acid aminotransferase activity; branched-chain-amino-acid transaminase activity
Parent terms: is a amino acid transaminase activity
Child terms with annotated genes: L-leucine:2-oxoglutarate transaminase activity (2); L-valine:2-oxoglutarate transaminase activity (2); L-isoleucine:2-oxoglutarate transaminase activity (2)
